# Short stature-optic atrophy-Pelger-Huët anomaly syndrome

Organism: Homo sapiens
Source: Orphanet rare diseases and associated genes

A rare, genetic, developmental defect during embryogenesis malformation syndrome characterized by severe postnatal growth retardation, craniofacial dysmorphism, which includes a progeroid facial appearance, brachycephaly with hypoplasia of the frontal and parietal tubers and a flat occipital area, narrow forehead, prominent glabella, small orbit, slight bilateral exophthalmos, straight nose, hypoplastic cheekbones, long philtrum and thin lips, skeletal abnormalities (i.e. micromelia, brachydactyly, and severe short stature with short limbs), normal intelligence, Pelger-Huët anomaly of leukocytes, loose skin with decreased tissue turgor, and bilateral optic atrophy with loss of color vision and visual acuity. Recurrent liver failure triggered by fever has been occasionally reported. Radiographs may evidence delayed bone age, late ossification and/or osteoporosis.

Associated genes (1):
- NBAS (NBAS subunit of NRZ tethering complex): disease-causing germline mutation(s), PMID:20577004

Identifier: ORPHA:391677
Parent terms: is a Malformation syndrome with short stature; is a Syndromic hereditary optic neuropathy; is a Genetic malformation syndrome with short stature
